ZNF732 (zinc finger protein 732)
Homo sapiens, ChEA3 tissue library, retina

Content: genes co-expressed with the factor in samples of this tissue

Co-expressed genes (300):
AF131215.1 TAS2R10 PNPT1P1 RP11-477E3.2 RP3-415N12.1 RBBP4P2 RP11-144O23.8 TAS2R20 GAPDHP42 PCDHB19P RP11-263K4.1 RPSAP41 GNRHR EGFEM1P OTUD4P1 EIF3EP1 ACMSD KRR1P1 SUMO2P16 NODAL ZSCAN12P1 RP3-382I10.7 VDAC1P12 AC140076.1 HMGN1P15
SPDYA AC092835.2 BTG1P1 CDCA4P1 RP11-573M3.3 KRT18P63 HLA-Z PTP4A1P6 MSH4 TMEFF1 RP11-46A10.6 MRPL22P1 PTCHD3P2 CFAP100 GLYATL1P2 OSBPL9P4 DEUP1 ELOCP19 RP11-631M21.7 AC074367.1 AC006994.1 RP11-203L2.3 DUTP7 TAS2R3 RP11-342L8.2
SUMO4 AC073410.1 TAS2R46 RP11-46A10.8 SLC2A3P2 RP11-10G15.4 RP11-290L1.4 TAS2R19 FABP7P1 ANGPTL3 CTD-2381F24.1 RP3-509L4.3 KRT17P8 FIGNL2 TAS2R31 CBX5P1 RP11-114M5.1 SPATA31H1 C1GALT1P1 RP11-673D15.7 AC159540.14 RP11-568G11.4 PTP4A2P2 CPB2 NRARP
TAFA2 TMPRSS11CP VDAC2P2 RIMKLBP2 RP11-453E17.4 RP11-504G3.4 RP11-576C12.1 BTF3P12 RP11-420K10.1 HMGB1P41 RP4-682C21.2 RP11-144C15.1 CTC-563A5.4 RP11-142C4.4 AC007000.10 TNPO1P1 PCDHGB9P CDH12P2 AC130709.1 PVRIG AC011290.5 RP5-1147A1.2 C10orf105 RP11-677N16.1 NRBF2P5
RP11-677M14.6 RP11-673D15.8 KRT8P29 CTD-2007H13.1 RP11-477L16.2 MORF4L1P4 ACVR2B ZSCAN23 AC083862.6 RP3-472M2.2 TNRC18P1 AC073109.2 TAS2R14 CTAGE7P RP5-966M1.7 MISFA RP11-524C21.1 TAS2R13 CAVIN4 TAS2R15P SLC10A7 PHOSPHO2 CTAGE14P PCDHB18P RP11-30B1.1
ATP1B1P1 TAS2R18P RPL12P31 RP11-20P5.2 RAD17P2 RP11-357G3.1 ZNF670 LDHAL6A RP11-87O11.1 RP11-445J14.1 TRIM60P18 RP4-633I8.3 SBF1P1 SUGT1P3 PSAPL1 TXNP6 ADH1A AC006042.8 TAS2R12P BTNL2 CLDN20 TAS2R6P VDAC1P7 PHB1P4 ABCA11P
RP11-235P11.1 RP5-916O11.3 AC079807.3 FAM217A RP11-484D2.3 ILF2P1 RPL21P32 RP4-730K3.3 RP11-52I18.1 RP11-317B17.4 SUV39H2 HSPA8P4 RPL21P43 AC073052.1 RP11-232D9.4 MRPL50P4 RP11-688H10.1 RP11-608O8.2 SLC2A3P4 MRPS21P3 COX6CP10 RP11-667M19.9 RP11-631M6.3 TUBA5P TAS2R64P
RBM22P4 SNRPGP18 RP11-100G15.12 RP11-820K3.2 RP11-210N13.1 RP11-320L11.2 AKIRIN1P1 ENPP7P10 SEPTIN7P6 GPR171 RP11-335G20.7 RP11-337A23.5 RP11-723O4.6 ACRV1 GARIN6 RIF1 RPL17P19 KCNRG PRORSD1P HMGB1P35 AC002429.4 ZFP69 RP11-974F13.5 PP2D1 ANKRD20A2P
SLC23A1 AC019070.1 RPL7P7 N4BP2 FUT4 RPSAP33 RP11-142C4.5 RP11-401N16.2 EEF1A1P32 ST13P20 PHB1P13 GS1-115G20.2 RP4-777O23.3 SAMM50P1 PRSS42P RP11-159H10.1 CRYZP1 MAPK6P3 AC069063.2 RMDN2 RP11-119F7.3 RP11-340I6.6 RP11-183E9.2 RP11-144C15.2 PCDHGB8P
TMPRSS11A KIAA1586 RP11-278C7.1 GPATCH2 CTD-2339M3.1 APOBEC4 PRDX2P3 ZSCAN16 STX19 SDHCP3 RP11-537E18.1 FEN1P1 ZNF678 ACTG1P1 TAS2R50 PTPRQ BCL11A GCFC2 NDST4 AP004289.2 ZNF852 RP11-474L23.3 RP3-354N19.3 RP11-474L11.5 RP11-613F22.6
RP11-815J4.6 NDUFB4P6 HSD17B7P2 RP11-175P13.3 AC092664.1 RP11-427P5.2 EBLN2 OSBPL9P5 ZNF454 RP11-712B9.6 RP11-478C6.6 COLEC11 SCAND3P1 RP11-174F8.1 OR2L9P NSUN6 BOLA2P3 HADHAP1 PHF14 ARHGAP19-SLIT1 RP11-777F6.3 RP11-87N24.1 ZNF718 RPS3AP42 PDSS1P1
HIGD1C OGFOD1P1 RP11-553K23.2 PIGFP2 PABPC1P7 CTD-2248H3.1 RP11-366M4.11 RP11-351O1.4 RP11-311B14.1 OR7E89P RP11-393I2.2 RP11-307N16.6 NPY5R PGAM1P9 GS1-165B14.2 RP11-98H4.4 RP11-381E24.1 MKRN2OS EGLN3P1 ZBTB10 RP4-533D7.3 OR2X1P TAS2R4 MTRF1 TSPYL6
